Organism: Rattus norvegicus
Source: Rat Genome Database disease ontology annotations
Evidence codes: ISO sequence orthology

Genes annotated directly (1):
- Clcn2 (chloride voltage-gated channel 2): ISO from ClinVar PMID:12612585 | susceptibility, ISO from OMIM

Disease: Leukoencephalopathy with Ataxia
Identifier: DOID:9008250
Synonyms: LEUKOENCEPHALOPATHY WITH MILD CEREBELLAR ATAXIA AND WHITE MATTER EDEMA; LKPAT
Parent terms: is a Leukoencephalopathies; is a Ataxia
